GO term: cellular detoxification of fluoride
Species: Candida albicans SC5314
Database: Gene Ontology annotations
Description: Any process carried out at the cellular level that reduces or removes the toxicity of a fluoride. These may include chemical modification or transport of fluoride away from sensitive areas and to compartments or complexes whose purpose is sequestration of the toxic substance.
Identifier: GO:0140114
Parent terms: is a detoxification of inorganic compound; is a cellular detoxification; part of cellular response to fluoride
Aspect: biological process
Evidence codes: IEA electronic annotation

Genes annotated directly (1):
- CAALFM_C700270WA (fluoride transporter): acts upstream of or within, IEA
